Organism: Homo sapiens
Source: miEAA, miRTarBase mature

microRNAs (33):
hsa-miR-1179, hsa-miR-1275, hsa-miR-2355-5p, hsa-miR-29b-2-5p, hsa-miR-3156-5p, hsa-miR-328-5p, hsa-miR-361-3p, hsa-miR-3614-5p, hsa-miR-4260, hsa-miR-4436b-5p, hsa-miR-450a-2-3p, hsa-miR-454-5p, hsa-miR-4665-5p, hsa-miR-4713-3p, hsa-miR-4715-3p, hsa-miR-4727-5p, hsa-miR-4769-3p, hsa-miR-4786-3p, hsa-miR-488-5p, hsa-miR-551b-5p, hsa-miR-5572, hsa-miR-625-5p, hsa-miR-6509-3p, hsa-miR-6728-3p, hsa-miR-6751-5p,
hsa-miR-6776-3p, hsa-miR-6795-5p, hsa-miR-6803-5p, hsa-miR-6817-5p, hsa-miR-6885-5p, hsa-miR-6887-5p, hsa-miR-7109-5p, hsa-miR-7158-3p

microRNA set: HOXD9
